MLKL (mixed lineage kinase domain like pseudokinase)
Homo sapiens, KEA3, GTEx.coexp library

Content: genes co-expressed with the kinase across GTEx samples

Co-expressed genes (300):
ACAP1, ADAM8, ADGRE2, ADGRE5, ADGRG3, ADPGK, AGTRAP, AIF1, ALOX5, ALPK1, ANXA2R, AOAH, APBB1IP, APOBEC3A, APOBR, ARAP1, ARHGAP15, ARHGAP25, ARHGAP30, ARHGAP4, ARHGAP45, ARHGAP9, ARHGDIB, ARL11, ARPC1B,
ARPC4, ARPC5, ARRB2, ATG16L2, BCL2A1, BIN2, BST1, C16orf54, C19orf38, C1orf162, C5AR2, CARD16, CARD6, CARD8, CARD8-AS1, CARD9, CASP1, CASP10, CASP4, CASP8, CCND3, CCR1, CCR2, CD1D, CD300C,
CD300LF, CD33, CD53, CDC42SE1, CEACAM21, CEACAM3, CFP, CGAS, CKLF, CLEC4A, CLEC7A, CLIC1, CMTM7, COTL1, CR1, CRLF3, CSF2RA, CSF2RB, CTSS, CXorf38, CYBA, CYBB, CYBC1, CYTH4, DDX60L,
DENND1C, DENND3, DOK1, DOK3, DPEP2, ELF4, EVI2B, FAM157A, FCER1G, FCGR1BP, FCGR2A, FERMT3, FES, FFAR2, FGD3, FGR, FKBP15, FLI1, FMNL1, FPR2, FYB1, GAB3, GAPT, GIMAP1, GIMAP2,
GIMAP4, GLA, GLIPR2, GMFG, GMIP, GNAI2, GPR132, GPR141, GPR65, GPSM3, GRAP2, GRK6, H3-3A, HBB, HCK, HCLS1, HK3, HLA-B, HLA-C, HLA-E, HLA-F, ICAM3, IFNAR2, IFNGR1, IFNGR2,
IGFLR1, IGSF6, IKZF1, IL10RA, IL10RB, IL17RA, IL18R1, IL18RAP, IL27RA, IL4R, IMPDH1, INPP5D, IRAK3, IRAK4, IRF2, ISG20, ITGAM, ITGAX, ITGB2, ITGB2-AS1, JAK3, JAML, KCNE1, KCNE3, KLHL6,
LAIR1, LAPTM5, LAT2, LCP2, LILRA1, LILRA2, LILRA6, LILRB2, LILRB3, LIMD2, LINC00528, LINC00937, LITAF, LPAR2, LRRC25, LST1, LY96, LYN, MAPK14, MCTP2, MEFV, MFNG, MICB, MILR1, MIR3667HG,
MS4A6A, MSL3, MX2, MXD3, MYD88, MYO1F, NADK, NAIP, NCF1B, NCF2, NCF4, NFE2, NLRC4, NLRP12, NMI, NPL, NUMB, OSCAR, OSTF1, PARVG, PELATON, PGS1, PIK3CD, PIK3CG, PIK3R5,
PLBD1, PLCB2, PLEKHO2, PLSCR1, PPM1M, PPP1R18, PRAM1, PSMB8-AS1, PSTPIP1, PSTPIP2, PTAFR, PTPN6, PTPRC, PTPRE, PYGL, RAC2, RALB, RARA-AS1, RASGRP4, RGL4, RGS18, RGS19, RHBDF2, RHOG, RIN3,
RIPK3, RIPOR2, RIT1, RNF149, RNF166, RP2, RPS6KA1, S100Z, S1PR4, SAMSN1, SASH3, SBNO2, SDCBP, SECTM1, SELPLG, SENCR, SH2D3C, SHKBP1, SIGLEC10, SIGLEC14, SIGLEC5, SIGLEC7, SIGLEC9, SIPA1, SIRPB1,
SIRPB2, SLA, SLC11A1, SLC12A9, SLC15A3, SNX20, SP110, SP140L, SPI1, ST20, ST8SIA4, STK17B, STX11, STXBP2, SYK, TAGAP, TAGLN2, TBC1D10C, TBXAS1, TCIRG1, THEMIS2, TIPE2, TLR1, TLR2, TLR4,
TLR6, TLR8, TMEM71, TNFRSF10C, TNFSF13B, TNFSF8, TPK1, TRAF3IP3, TRIM21, TRIM25, TYMP, TYROBP, UNC13D, UNC93B1, UPP1, USB1, USF1, USP15, VASP, VAV1, VIM-AS1, WAS, ZC3HAV1, ZDHHC18, ZNF467
